negative regulation of oxidative phosphorylation
Dictyostelium discoideum, Gene Ontology annotations

Any process that decreases the frequency, rate or extent of the chemical reactions and pathways resulting in the phosphorylation of ADP to ATP that accompanies the oxidation of a metabolite through the operation of the respiratory chain. Oxidation of compounds establishes a proton gradient across the membrane, providing the energy for ATP synthesis.

Identifier: GO:0090324
Parent terms: is a regulation of oxidative phosphorylation; is a negative regulation of cellular respiration
Regulates: negatively regulates oxidative phosphorylation
Aspect: biological process
Evidence codes: IEA electronic annotation

Genes annotated directly (1):
- lyrm5 (hypothetical protein): involved in, IEA
